Organism: Homo sapiens
Source: Harmonizome dataset Pathway Commons Protein-Protein Interactions
Set type: interacting protein
Association: protein-protein associations from low-throughput or high-throughput protein-protein interaction data
Measurement: association by data aggregation

Genes (223):
AKT1, AR, ARHGEF4, ARID3A, ATXN1, ATXN7, AXIN1, BARD1, BRCA1, CARM1, CASP8, CASP8AP2, CBS, CEBPA, CEBPE, CEP250, CHUK, CREB1, CREBBP, CSNK2A1, CSRP2, CUL1, CUL2, CUL3, CUL4A,
CUL4B, CUL5, DCLRE1A, DDB1, DDX17, DDX21, DDX23, DDX5, DHX9, DNM1, DNMT3A, DNMT3B, E2F1, EEF1A1, EEF1A2, EEF2, EFTUD2, EIF2A, ELAVL1, ELK3, EMG1, ERCC4, ESR1, ESR2, FBL,
FLI1, GATA4, GCN1, GLUL, GRM8, H1-10, H1-2, H2AX, H2BC21, HARS1, HIC1, HNRNPA1, HNRNPA2B1, HNRNPA3, HNRNPC, HNRNPK, HNRNPL, HNRNPR, HNRNPU, HTT, IL6, IL6R, IL6ST, JAK1, JUN,
KARS1, L3MBTL2, LMO4, MAML1, MAPKAPK2, MAX, MBD1, MCM4, MCM5, MDC1, MDM2, MITF, MKI67, MSX1, MX1, MYB, MYC, NAE1, NAT10, NCOR1, NEDD8, NFATC1, NIN, NOLC1, NONO,
NOP2, NPM1, NR1H2, NR1H3, NR2F2, NR3C2, NR5A1, NUCLEOLIN, PARP1, PASK, PAXIP1, PCNA, PGR, PIAS2, PIAS4, PLAG1, PML, PPARG, PPARGC1A, PPARGC1B, PPP1CA, PPP1CC, PRDM1, PRKDC, PRMT1,
PRMT6, PRPF3, PRPF40A, PRPF8, PTK2, PTPN1, RAD54L2, RBBP6, RELA, RPL10A, RPL11, RPL12, RPL13, RPL18, RPL21, RPL23, RPL24, RPL26, RPL27, RPL29, RPL30, RPL31, RPL35A, RPL5, RPL6,
RPL7, RPL7A, RPL8, RPS11, RPS13, RPS14, RPS15A, RPS16, RPS2, RPS20, RPS23, RPS26, RPS3, RPS4X, RPS6, RPS7, RPS8, SAFB, SATB1, SATB2, SCN1A, SEM1, SERBP1, SF3B1, SF3B3,
SFPQ, SGTA, SIAH1, SIAH2, SKIL, SMAD1, SMAD4, SMAD7, SNIP1, SNRNP200, SNRPA1, SOX2, SP3, SPOP, SREBF2, SRSF1, SSRP1, STAB2, STAT1, STAT3, STAT4, STAT5A, STAT5B, STAT6, SUFU,
SUMO1, SUMO2, SUMO3, TAF1, TARS1, TBP, TCOF1, TOP1, TOP2A, TP53, TP73, TRIM27, UBA52, UBC, UBD, UBE2I, UBE2M, YWHAG, YWHAH, YWHAZ, ZMIZ2, ZMYND11, ZNF76

Gene set: PIAS1
protein inhibitor of activated STAT, 1. This gene encodes a member of the mammalian PIAS [protein inhibitor of activated STAT-1 (signal transducer and activator of transcription-1)] family. This member contains a putative zinc-binding motif and a highly acidic region. It inhibits STAT1-mediated gene activation and the DNA binding activity, binds to Gu protein/RNA helicase II/DEAD box polypeptide 21, and interacts with androgen receptor (AR). It functions in testis as a nuclear receptor transcriptional coregulator and may have a role in AR initiation and maintenance of spermatogenesis. [provided by RefSeq, Jul 2008] (NCBI Entrez Gene Database, 8554)
Link: http://www.ncbi.nlm.nih.gov/gene/8554
